Organism: Homo sapiens
Source: Harmonizome dataset JASPAR Predicted Human Transcription Factor Targets 2025
Set type: transcription factor
Association: target gene-transcription factor associations predicted using known transcription factor binding site motifs
Measurement: association by computational motif search

Genes (1192):
H4C15, OPN1MW3, DLC1, COPS2, H3C7, ZRANB1, IGSF5, FCRLB, CPA5, OR4N2, BUB1B-PAK6, LEKR1, SLC13A1, DUSP28, OR2L5, OR8H2, YY2, PITRM1, OR9K2, OR5K3, ETFRF1, DNAI7, EHHADH, TSPAN6, EVI5,
EPYC, CYP7A1, OR4K17, MACC1, SLC5A12, MEF2C, HINT3, MRPL48, FABP9, AKAP17A, OR1Q1, RBM14-RBM4, RNASE3, OR2G6, OR2L13, RNF185, IL5, UGT3A1, MSR1, OR5T3, EFCAB3, PP2D1, PTPRQ, KLHL10, HTR3E,
DOT1L, OR8B12, PRR20E, DMAP1, FAABTP, TRIM6-TRIM34, TRIM49D2, GMNN, HYAL4, TVP23C-CDRT4, OR4C6, OR52A1, HSD17B2, P2RY13, DYRK1A, ANKUB1, UBA3, STX19, AGR3, ITGAV, ZNF681, TUSC3, PRPS1L1, COBLL1, HTR3B,
WFDC11, LRRC19, VWA2, CATSPERB, OR10AG1, RBBP5, FAM3C, TSPAN19, LRRIQ1, FABP2, CCNG1, PDE8B, OPN3, SLC15A5, NPIPB3, NPIPB4, SMIM30, SLCO1B3, OR8U1, OR51M1, TRPM8, PI3, SPATA9, DDI2, CFI,
DTD1, LRRC70, AFF1, TAAR9, SMARCAD1, CCR8, SLC16A7, EXOSC10, SLC38A1, DCAF8L2, KLRK1, SLC46A1, BRIP1, OCLN, OR4K5, RPL4, MYPN, PCDHB8, DTHD1, PRR27, TSHR, GOLGA8N, OR8H3, OTOL1, MIPEP,
PDK4, CST8, CLEC1B, SMR3A, LIPI, SOX4, CERKL, GLMN, HIGD1B, PCDH18, PSMC2, CYSLTR1, OR9H1, SPTA1, EYS, WDR76, MFAP1, MAGOHB, KRTAP19-4, RGS18, POSTN, NKAPD1, TRAFD1, OR5M3, TAS2R10,
RIPPLY2, OR4C13, SUGCT, OR5H6, KIAA0825, SLC25A16, STATH, CEACAM21, AGBL5, RBM33-DT, DIRAS3, FAM47E-STBD1, KIF2B, NT5C1B-RDH14, THEMIS, ETFBKMT, MALRD1, GABRR2, MAPRE2, CXCL8, ING4, WASHC4, PAMR1, TIPARP, PROSER1,
OR4L1, IPO7, NDNF, GNL3, FGF12, ETNK1, OR4F17, NIPSNAP3A, PCDHA5, MLPH, OR6N1, FOXG1, WASF2, RBL1, NUDT19, TOX4, MMP12, CHGA, OR4F15, KBTBD11, KCTD6, ZNF117, ERV3-1, ELMOD1, ERC2,
SORBS3, WDR72, CTIF, OMD, CUBN, DCN, NAPG, OR5P3, CPA4, GNAO1, UGT1A5, UBN2, SLF1, ENTHD1, CNTN5, OR6F1, HLA-DQB2, OR2J1, OR8D1, ZBBX, PCDHB6, LECT2, ZP4, SPATA6L, IQCJ,
SIDT1, SCN3A, PRR23D2, RTTN, SALL4, ZFAND2B, SPINK7, PM20D2, MPP2, OR51B6, OR2T5, OR51E2, OR51C1, PRAMEF12, DSCAM, PCDHB3, USP43, CLEC4A, CREB5, PCDHB14, BPNT1, ANGPTL5, CCDC125, SHOC2, ADAM32,
SNX24, SPRY1, STXBP5L, MFSD11, LSM6, NME5, OR5AL1, ASB11, HSPA1B, EFCAB13, ARRDC3, PALMD, RIOK2, SERPINB11, LGALS3, PCDHA3, PCDHGA3, TTLL3, OR52N4, ZNF620, ZNF619, RNF133, ZMAT4, ZNF585A, HRNR,
TMPRSS11F, UGT2A2, DRAM2, KCNF1, TRPC5OS, RBMX, PMEL, COPS7A, OR11H6, IFT43, FAM216A, PSMA7, DEFB130A, FANCC, OR5L2, OR10K2, NNT, HADH, AMTN, SSU72L6, CYLC2, CAMLG, MARCHF7, LYPLAL1, ASB14,
CADPS2, GLIPR1L2, CXXC4, NLRP4, UPF3B, GOLGA1, KDM2B, CLCN3, RPS8, AGXT, INSL5, TRPS1, LRRC69, OR2A14, OR4K14, GIMD1, SPRR2E, CLEC17A, KIAA0408, SLC25A46, COL5A2, CCDC28A, NPFFR2, PGAP4, OR9Q2,
CRB1, PCDHB7, HTR4, HEPACAM2, SLC38A6, CHRFAM7A, GNAT3, FBXO38, PM20D1, CRYGS, FCGR1A, TECTB, CSGALNACT2, OR5D18, OR10Z1, WDR41, KLHL41, RASSF6, DEFB132, OR10A3, FUNDC2, HFE, SAYSD1, OR8S1, TM4SF4,
TBL1X, CFAP91, ZNF519, WDR49, RRH, RAP1B, ZFP37, SRI, RNASE2, OXSM, HBE1, OR51B5, HBG2, ZNF532, OR13G1, FSHB, CEPT1, CCDC82, CHD1L, DEFB119, TRIM42, GPC6, CCDC152, SEC11C, PLN,
TMEM225B, OR8J3, DAPK1, OR4K2, PCDH10, CCDC81, YPEL2, BRD3OS, PKD2L2, ABCB1, OR52E4, MYH4, POLR3B, LYG2, C6orf89, OPN5, CTNNA3, HECA, GMNC, GFRA1, PCDHB13, RNASEL, OR6Y1, PCDHB12, CDADC1,
RNF125, MYC, NUBPL, DUSP12, OR6C2, AP1AR, FAM204A, CMC2, FYCO1, SNX2, CASP1, CAPN7, ZMPSTE24, DHRS9, GOLGA8T, GOLGA8H, GOLGA8J, L3MBTL1, TACC1, CABLES1, TMEM63B, GJE1, KRTAP3-3, IMPG2, GRIA1,
OR10K1, RFPL4AL1, RFPL4A, CACNG8, TRIP4, PCLAF, CR1, NEU3, SPRYD4, VPS72, IFI35, HOOK3, WFDC10A, LPAR4, NEUROD1, GNG11, ZCCHC8, GOLGA8B, VSTM4, SHPRH, SUPT20HL1, HEBP1, TMPRSS4, VLDLR, ADH7,
USP26, OTOA, PRSS56, PLXNA4, GJA10, POC1A, STX17, SLC18A1, PSMA4, PREX2, UGT3A2, C1QTNF2, FAM217A, NEBL, ACSS3, ERCC1, TMEM176B, HNRNPM, ARMCX5, CASP4, ZNF664, TUT7, IQCB1, MAPKAPK5, ZMYM4,
LRIT3, VWA5A, SLC25A4, IL15, UQCRHL, TBX19, GRID2, NOL6, MIURF, LEMD3, AKAP9, PRKG2, MSRB3, DEFB105B, ADGB, MYOM2, CFAP73, TTC39C, ARFIP1, PYROXD1, VANGL2, CYTIP, DDX60L, FASLG, OR5M11,
NFE2L1, ZMAT2, DCAF8, LTBP1, PRXL2A, WBP2NL, DDX59-AS1, APOD, STEAP2, PHACTR1, SERPINI2, TNFAIP3, KRTAP22-2, IGBP1, OR5D16, CLRN3, OR5AS1, PCDHGA9, IFNE, GPR158, PIH1D2, TAX1BP1, RARS1, RWDD2A, INSL4,
GHRH, STRIT1, SLC24A4, LRRTM3, BAZ1A, FOXN3, ZFP69, CMTR1, MTMR9, IL9, OR8B4, OR5M10, ROS1, ZC3H12D, GPAM, TMEM156, NR4A2, AKAP1, CPNE6, OR10G3, OR5AR1, WDCP, JAK2, DNAJB6, SRFBP1,
CXCL13, OVCH2, PSMB1, POLN, HAUS3, KHDRBS2, COX7A2L, ERLN, QPCT, DSG4, OR2A7, RASSF8, GPR82, SRPK2, BTRC, DCTN6, OR2B11, FCRL5, OR6M1, OR2T6, MACROH2A1, ARB2A, GRXCR1, RHNO1, SS18L2,
KDM4D, CWC15, OR1L6, OR2C3, CHIC2, ARL4A, ZNF135, PTHLH, KPNA2, ZNF737, AGPAT4, OR5I1, OSBPL9, TAS2R7, POP5, GET1, ALDH1B1, KRTAP4-9, THSD1, H2AC11, CRADD, KCNJ3, THAP6, ROCK2, EBLN2,
GRWD1, ALG13, CACYBP, PBOV1, LMO1, CCDC196, TAAR8, NFATC4, XPOT, GABRA1, KRT23, SNRPN, ZPBP, PLGLB1, EIF3E, SPINK6, OTX2, ZNF302, GLIPR1, HTR2A, TCEAL8, ENSA, GUCY2D, ZNF718, SCGB2B2,
CD163, RARS2, ORC3, GC, MANSC1, TFAP2D, IL36RN, UBR1, PCDHGA12, KDM6A, OR6K3, SLC11A2, PGAP1, PCYOX1, ZNF175, CCDC157, RPL3, CCL8, OR1S1, OR9A2, OR10A2, MSH5, MGP, NTPCR, MIA3,
PPP3R1, CDC7, GALNTL6, GCNT3, CKMT1A, CKMT1B, ACBD7, METTL21C, VPS26A, POC5, FSIP2, TEK, FMO4, ABCG1, OR14I1, KLHL28, ACTBL2, EPC2, CABS1, TRIM64, NME9, GLRX5, CD83, FGF7, PCDHA6,
CCR2, OR2T8, CIMIP7, ATP6V1G1, INPP1, ZNF765, VSTM2A, PAPPA2, ALDH3A2, FAM47C, ZBTB33, NME4, CFHR3, SLC35A1, OSTN, SELENOK, DEFB112, TPBG, TRHDE, PIAS1, GJA1, CIMAP2, MRRF, KREMEN1, C8A,
PACRGL, PCDHGC4, CLDN14, OR4M2B, RAB33B, NSUN4, FAM47B, TRIM40, ANKEF1, MALSU1, PCDHA4, DEFB130B, DEFB116, SLC10A5, THSD4, CACNA1C, OR2J3, OR2B6, ASB15, ZNF608, PLAAT2, CD200R1, GLYATL3, THEM4, GIMAP2,
LIPK, CES5A, WSCD1, CELA2B, KLRC1, ATP12A, RNF180, TRPC1, SULT1E1, DUXB, NPVF, CWF19L1, GPR65, NR2F2, GPHN, IARS2, OR5AK2, SGMS2, PABPC5, FRMPD4, LMBRD1, MSX2, H4C7, COX6C, MAP3K19,
OR8I2, MRPS35, MPV17L, ASB4, GPX2, TRIM73, GZMH, RAI1, ZNF735, TM9SF4, TTC5, AKR1C1, CRISP3, LNC-LBCS, DBF4B, PEX7, CDKL4, CSNK2A2IP, OR8B8, OR5L1, SAMD9L, ZNF674, TMPRSS11B, ICE1, GAR1,
BDNF, DLGAP5, CLEC2D, SUCLG1, ABCA12, ACAD11, OR52B4, INVS, CHURC1-FNTB, NAT9, SLC4A1, IL23A, SGTB, EHBP1, CFTR, GPC3, MCOLN1, LCLAT1, ATP13A3, THAP5, AASDHPPT, PNPLA8, TDRKH, TSPAN13, LDHB,
MGAM, AICDA, TRAT1, IFI16, GHRHR, RNF20, SFRP4, PPIP5K2, GIN1, APOBEC1, PCBP2, AP2B1, FUBP3, RGS21, HEMK2, EFCAB11, TDP1, SLC38A9, CRNKL1, PAG1, GPR21, PTPRC, OR5M1, ZC3HAV1, ZNF417,
LEUTX, NBPF4, TRPC6, OR6C6, CPAMD8, YAP1, CYB5R4, GPR4, TRMT5, ENPP4, DNAJB13, EDN2, ZNF596, PPP1R36, LDB2, TCP11X2, CEP290, SOCS4, HSD3B2, CTSV, GPR137B, NXPE1, NOTCH2NLC, PRPF18, TMEM74,
RNF103-CHMP3, AMBN, DBR1, PRPSAP2, ERGIC3, RGS1, CTAGE8, RAVER2, SLC16A9, RSPH4A, CUL4B, ANKRD46, RIC8B, PKHD1L1, DEFB134, FLCN, ZNF766, MSANTD3-TMEFF1, NUDT12, MLNR, HEXIM2, DNAL1, CYLC1, VN1R1, VEGFD,
CTR9, IL38, PLCL2, KRTAP2-2, APBB2, PSKH2, OR4S2, MTR, ITPRID1, FAM110B, RBMXL2, ZNF292, CNGB3, COL10A1, SLITRK6, LGALS9C, SZT2, MED8, NXNL2, BRI3BP, SPNS1, RAB9B, VCX3B, FLAD1, COPS4,
KRTAP9-3, GALNT6, DDX42, SLC2A2, SEMA4B, B4GALT3, MTFP1, RB1CC1, AHSP, ALKAL2, CLCA1, FAM110A, CWC27, RPTN, PTPN22, TUBD1, TMPRSS11A, SF3B5, COX4I1, SHLD1, GPRC5C, DSG2, NAXE, CCDC54, PLAC8L1,
PLSCR2, SPINT4, C1D, KCNAB2, TMLHE, SMTNL2, ITGB5, ZNF793, MATR3, TUBA4A, SYNPR, STS, OR2L3, TMEM209, OAZ3, ALAS2, KRTAP21-2, PUS3, ANKRD30B, IFI44L, SEC23B, MRPL9, AP5M1, DMAC1, KRR1,
KRTAP3-1, DCD, FIBIN, OR2T12, PPARG, TMPRSS11E, SLC48A1, AGO3, TCEAL7, AKR1C2, OR2A25, MRPL37, RBL2, RTL9, YTHDF2, CBLIF, CTC1, PRP4K, PFAS, KRT72, SGPP2, SLC22A14, VPS41, WNT5B, CT45A8,
RNF41, NELL2, PCDHB15, HSD17B3, HHAT, SLC37A2, OR4N4, OR4N4C, OR2I1, WDR11, PDHX, HESX1, HOXD8, RTCA, FLACC1, DEFB109B, PDE11A, DEFB105A, JRKL, MAGEB16, CABYR, SOAT1, DMRTB1, DNASE2B, MYH15,
KRTAP15-1, NDEL1, PCDHGA7, PENK, IL23R, LIMCH1, TVP23B, LAMA2, HEY1, GOLT1A, MAP3K13, ACAD10, GALK2, SGK3, SEZ6, CPED1, OR4C45, FNDC3A, BMP4, ENAM, COL14A1, DEFB107B, PDHA2, PCDHGA1, HDAC1,
KCTD18, RPS6KA6, MCMDC2, DEFB123, MTAP, OR2T33, PPIF, RAD54L, TRDMT1, CTNNB1, EPHX4, DPY19L2, YIPF4, DORIP1, OR5D14, UBR2, RRP1B, CCDC110, MCM10, MGAT4C, OR5K2, PCGF5, GPHRA, OR52E1, GSTA5,
PLA2G4A, IL17F, MC2R, SLC43A3, INIP, DPYD, SACK1B, PCDHA9, OR4F6, SLC7A13, SPMIP7, SLC60A2, LUZP2, FNDC7, PDCD2L, OR6C68, LYRM7, KCNRG, IDS, TRIM50, KCNC3, FKBP6, SAXO1, RRAGA, TARS2,
PLAGL1, FCGR2A, MACROH2A2, IGSF6, DDX11, TAS2R40, SENP8, SEPSECS, PI4K2B, ID3, RAD17, OR2T35, KCNK2, TRPM3, TCAF1, ARSF, PPP1R10, ACOT1, NT5C3B, SLC9A9, POU2F1, CMKLR2, OR10X1, DEFB114, GPR141,
IMMP1L, CAPN6, FDCSP, MFSD6L, ZNF536, LRP12, SSU72L2, CCDC172, TRIM13, NEO1, MRNIP, OR5D3, ZNF879, KLHL8, PRKAR1A, PADI3, CASR, BLID, IZUMO1R, FGA, MUC13, GPC2, MAB21L2, KCNU1, TCEAL6,
PLEKHM3, PRAMEF26, SSU72L5, ZNF677, A1CF, OR6C70, FIGN, ABCB5, ILDR2, KRT222, MAEL, SCARB1, LDHD, CXCL11, OR2L2, CAP1, FAM9B, COMMD5, DLX1, MOSMO, CRIPTO3, OR5AU1, OR14A2, OR51A7, MRPS30,
ZNF410, ANKS4B, TMEM201, DUSP11, FCER1A, NANS, API5, SCYL2, KLB, RIPOR1, FAM240A, KRTAP3-2, ATF7, ZBTB41, KDSR-DT, GABRR3, ANKH, ZBTB8A, CNTNAP2, LRRTM1, LCE1F, CD300E, FOXC2, RRAGB, IFNAR1,
POLR3E, GSDMC, ZNF300, GUCY2F, IAH1, P2RY2, PCDHGB3, AK5, OR10G7, TMEM178A, CSN1S1, GLYATL2, KRT32, RNASE12, GSTA1, PTP4A1, SCO1

Set: HOXB8
homeobox B8. This gene is a member of the Antp homeobox family and encodes a nuclear protein with a homeobox DNA-binding domain. It is included in a cluster of homeobox B genes located on chromosome 17. The encoded protein functions as a sequence-specific transcription factor that is involved in development. Increased expression of this gene is associated with colorectal cancer. Mice that have had the murine ortholog of this gene knocked out exhibit an excessive pathologic grooming behavior. This behavior is similar to the behavior of humans suffering from the obsessive-compulsive spectrum disorder trichotillomania. [provided by RefSeq, Jul 2008] (NCBI Entrez Gene Database, 3218)
Link: https://ncbi.nlm.nih.gov/gene/3218
